Porphyromonas gingivalis ATCC 33277: curated Gene Ontology annotations
Source: UniProt-GOA
Evidence codes: EXP inferred from experiment; IDA direct assay; IMP mutant phenotype; IPI physical interaction; ISS sequence or structural similarity

2-amino-4-hydroxy-6-hydroxymethyldihydropteridine diphosphokinase activity (molecular function, GO:0003848)
- folK (2-amino-4-hydroxy-6-hydroxymethyldihydropteridine pyrophosphokinase): enables, ISS

calcium ion binding (molecular function, GO:0005509)
- kgp (Lys-gingipain): enables, ISS

cysteine-type endopeptidase activity (molecular function, GO:0004197)
- kgp: enables, ISS

dipeptidyl-peptidase activity (molecular function, GO:0008239)
- dpp11 (Asp/Glu-specific dipeptidyl-peptidase): enables, IDA PMID:23246913; enables, IDA PMID:21896480
- dpp5 (Dipeptidyl-peptidase 5): enables, IDA PMID:24398682
- dpp7 (Dipeptidyl-peptidase 7): enables, IDA PMID:11096098; enables, IDA PMID:23246913

host cell extracellular matrix binding (molecular function, GO:0046810)
- fimC (Major fimbrium subunit FimC): enables, IDA PMID:17526848
- fimE (Major fimbrium tip subunit FimE): enables, IDA PMID:17526848
- fimD (Major fimbrium tip subunit FimD): enables, IDA PMID:17526848

peptide binding (molecular function, GO:0042277)
- dpp11: enables, IDA PMID:21896480
- dpp5: enables, IDA PMID:24398682
- dpp7: enables, IDA PMID:11096098

phosphatase activity (molecular function, GO:0016791)
- lpxF (Lipid A 4'-phosphatase): enables, IMP PMID:19552698
- lpxE (Lipid A 1-phosphatase): enables, IMP PMID:19552698

protein binding (molecular function, GO:0005515)
- porN (Por secretion system protein porN/gldN): enables, IPI with UniProtKB:B2RLF0 PMID:35065963

protein homodimerization activity (molecular function, GO:0042803)
- dpp5: enables, IDA PMID:24398682

serine-type peptidase activity (molecular function, GO:0008236)
- dpp7: enables, IDA PMID:11096098

cell-cell adhesion (biological process, GO:0098609)
- mfa1 (Minor fimbrium subunit Mfa1): involved in, IDA PMID:11083792; involved in, IMP PMID:19589838
- fimC: involved in, IMP PMID:17526848
- fimE: involved in, IMP PMID:17526848
- fimD: involved in, IMP PMID:17526848

developmental cell growth (biological process, GO:0048588)
- dpp11: involved in, IMP PMID:21896480

hemolysis in another organism (biological process, GO:0044179)
- kgp: involved in, ISS

lipid A biosynthetic process (biological process, GO:0009245)
- lpxF: involved in, IMP PMID:19552698
- lpxE: involved in, IMP PMID:19552698

peptide catabolic process (biological process, GO:0043171)
- dpp11: involved in, IDA PMID:23246913; involved in, IDA PMID:21896480
- dpp5: involved in, IDA PMID:24398682
- dpp7: involved in, IDA PMID:11096098; involved in, IDA PMID:23246913

pilus assembly (biological process, GO:0009297)
- mfa2 (Minor fimbrium anchoring subunit Mfa2): involved in, IMP PMID:19589838

proteolysis (biological process, GO:0006508)
- kgp: involved in, ISS

symbiont-mediated perturbation of host defenses (biological process, GO:0030682)
- lpxF: involved in, IMP PMID:19552698

symbiont-mediated suppression of host anti-inflammatory cytokine signaling (biological process, GO:0141174)
- kgp: involved in, EXP PMID:19168731

cell outer membrane (cellular component, GO:0009279)
- mfa2: located in, IDA PMID:19589838; located in, EXP PMID:27062925; located in, EXP PMID:26437277
- mfa1: located in, EXP PMID:11083792; located in, EXP PMID:15972485
- PGN_0290 (Minor fimbrium tip subunit MfA4): located in, EXP PMID:26437277
- fimA (Major fimbrium subunit FimA type-1): located in, EXP PMID:15165251
- dpp7: located in, IDA PMID:11096098
- mfa3 (Minor fimbrium tip subunit Mfa3): located in, EXP PMID:26437277; located in, EXP PMID:24118823

cell surface (cellular component, GO:0009986)
- dpp11: located in, IDA PMID:21896480

extracellular region (cellular component, GO:0005576)
- rgpA (Gingipain R1): located in, ISS
- kgp: located in, ISS
- rgpB (Gingipain R2): located in, ISS

outer membrane (cellular component, GO:0019867)
- mfa1: located in, IDA PMID:11083792

periplasmic space (cellular component, GO:0042597)
- dpp5: located in, IDA PMID:24398682

pilus (cellular component, GO:0009289)
- mfa1: located in, EXP PMID:19589838; located in, EXP PMID:24118823; located in, EXP PMID:23809984
- fimC: located in, IDA PMID:17526848; located in, EXP PMID:19506009
- PGN_0290: located in, IDA PMID:19589838; located in, EXP PMID:26001707; located in, EXP PMID:24118823
- fimA: located in, IDA PMID:17526848; located in, EXP PMID:17675496; located in, EXP PMID:9786913
- PGN_0291 (Minor fimbrium subunit Mfa5): located in, IDA PMID:19589838; located in, EXP PMID:26437277; located in, EXP PMID:26001707
- fimE: located in, IDA PMID:17526848
- mfa3: located in, IDA PMID:19589838; located in, EXP PMID:26001707; located in, EXP PMID:24118823
- fimD: located in, IDA PMID:17526848

pilus shaft (cellular component, GO:0009418)
- mfa1: located in, IMP PMID:19589838

pilus tip (cellular component, GO:0009419)
- mfa3: located in, IDA PMID:24118823

plasma membrane (cellular component, GO:0005886)
- lpxF: located in, ISS
